Relations of Homo sapiens ADAMTS10 in curated interaction databases, through Pathway Commons

ADAMTS10 interacts with ANXA7 (IntAct/BioGRID) [PMID 21900206]; APEX1 (BioGRID) [PMID 28986522]; CDKN1A (IntAct/BioGRID) [PMID 21900206]; H2BC20P (IntAct/BioGRID) [PMID 30021884]; HMGCL (IntAct/BioGRID) [PMID 21900206]; HNRNPH1 (BioGRID) [PMID 26760575]; LAMTOR3 (IntAct/BioGRID) [PMID 21900206]; LOXL2 (IntAct) [PMID 29758265]; PCYT2 (IntAct/BioGRID) [PMID 21900206]; SMN1 (IntAct/BioGRID) [PMID 21900206]; SMN2 (IntAct/BioGRID) [PMID 21900206]; TK1 (IntAct/BioGRID) [PMID 21900206]; YTHDC1 (IntAct/BioGRID) [PMID 30021884].